Signature: Kidney_Shi04_29genes
Species: Homo sapiens
Database: GeneSigDB
Description: Table 1 Differentially Expressed Genes in RE Treated RCC 54 *Data indicate the fold change in the expression level in RCC54 treated with RE at 25 ?M and 50 ?M comparing with the expression level in the control RCC54. +  upregulation; ?  downregulation). **The transcripts of ATF3 in control RCC54 and in RCC54 treated with RE at 25 ?m were marked as absent (undetected) but the signal intensity of the transcript at 50 ?m was at least 5 fold above the background.
Tissue: Kidney
Study organism: Human
Platform: affy_HC_G110
Source paper: PMID 15280659, Table11

Genes (26):
ARID4A, ATF3, CAP2, CEACAM1, CEBPD, CGB5, CRABP2, CSF2, CXCL8, CXCR4, CYP1B1, DUSP8, FUS, GADD45A, GFRA2, HCK, HGF, HNF1B, IGFBP5, MDM2, MUC1, RELB, SERPINE1, TNFAIP3, TRAF1,
VDR
